positive regulation of intralumenal vesicle formation
Canis lupus familiaris, Gene Ontology annotations

Any process that activates or increases the frequency, rate or extent of intralumenal vesicle formation.

Identifier: GO:1905367
Synonyms: positive regulation of endosome membrane budding; up regulation of endosome membrane budding; up regulation of intralumenal vesicle formation; up-regulation of endosome membrane budding; up-regulation of intralumenal vesicle formation; upregulation of endosome membrane budding
Parent terms: is a positive regulation of transport; is a positive regulation of endosome organization; is a regulation of intralumenal vesicle formation
Regulates: positively regulates intralumenal vesicle formation
Aspect: biological process
Evidence codes: IEA electronic annotation

Genes annotated directly (1):
- PLD3 (phospholipase D family member 3): involved in, IEA
